ephrin receptor signaling pathway
Homo sapiens, Harmonizome dataset GO Biological Process Annotations 2023

The series of molecular signals generated as a consequence of an ephrin receptor binding to an ephrin. (Gene Ontology, GO_0048013)

Link: http://amigo.geneontology.org/amigo/term/GO_0048013
Set type: biological process
Association: gene-biological process associations from curated gene annotations
Measurement: association by literature curation

Genes (44):
- LYN (LYN proto-oncogene, Src family tyrosine kinase)
- RASA1 (RAS p21 protein activator 1)
- EFNA5 (ephrin A5)
- ANKS1B (ankyrin repeat and sterile alpha motif domain containing 1B)
- EPHA8 (EPH receptor A8)
- EPHA10 (EPH receptor A10)
- EFNA2 (ephrin A2)
- PAK1 (p21 (RAC1) activated kinase 1)
- EPHB4 (EPH receptor B4)
- EFNA3 (ephrin A3)
- CHN1 (chimerin 1)
- EFNB3 (ephrin B3)
- YES1 (YES proto-oncogene 1, Src family tyrosine kinase)
- EPHA6 (EPH receptor A6)
- MMP9 (matrix metallopeptidase 9)
- CRK (CRK proto-oncogene, adaptor protein)
- EFNB1 (ephrin B1)
- EPHB6 (EPH receptor B6)
- PAK3 (p21 (RAC1) activated kinase 3)
- FYN (FYN proto-oncogene, Src family tyrosine kinase)
- SRC (SRC proto-oncogene, non-receptor tyrosine kinase)
- PTK2 (protein tyrosine kinase 2)
- EPHB2 (EPH receptor B2)
- EPHB3 (EPH receptor B3)
- KALRN (kalirin RhoGEF kinase)
- EPHA2 (EPH receptor A2)
- MMP2 (matrix metallopeptidase 2)
- EPHB1 (EPH receptor B1)
- SIPA1L1 (signal induced proliferation associated 1 like 1)
- ANKS1A (ankyrin repeat and sterile alpha motif domain containing 1A)
- EPHA1 (EPH receptor A1)
- EFNB2 (ephrin B2)
- EPHA3 (EPH receptor A3)
- EPHA4 (EPH receptor A4)
- PTPN11 (protein tyrosine phosphatase non-receptor type 11)
- ARHGEF7 (Rho guanine nucleotide exchange factor 7)
- ARHGEF28 (Rho guanine nucleotide exchange factor 28)
- EFNA4 (ephrin A4)
- CDK5R1 (cyclin dependent kinase 5 regulatory subunit 1)
- NGEF (neuronal guanine nucleotide exchange factor)
- EPHA5 (EPH receptor A5)
- EFNA1 (ephrin A1)
- EPHA7 (EPH receptor A7)
- TIAM1 (TIAM Rac1 associated GEF 1)
